Organism: Macaca mulatta
Source: Gene Ontology annotations
Aspect: molecular function
Evidence codes: IBA biological aspect of ancestor; IEA electronic annotation

Genes annotated directly (3):
- TIPARP (TCDD inducible poly(ADP-ribose) polymerase): enables, IBA; IEA
- PARP11 (poly(ADP-ribose) polymerase family member 11): enables, IBA; IEA
- PARP12 (poly(ADP-ribose) polymerase family member 12): enables, IBA; IEA

Genes annotated directly: enables, IEA (13):
LOC114680148, LOC717978, PARP1, PARP10, PARP14, PARP15, PARP16, PARP2, PARP3, PARP8, SIRT6, TNKS, TNKS2

Further genes annotated to more specific terms (8):
- ART4 (ADP-ribosyltransferase 4)
- ART1 (ADP-ribosyltransferase 1)
- SIRT4 (sirtuin 4)
- PARP4 (poly(ADP-ribose) polymerase family member 4)
- ART5 (ADP-ribosyltransferase 5)
- ART3 (ADP-ribosyltransferase 3 (inactive))
- PARP9 (poly(ADP-ribose) polymerase family member 9)
- PKM (pyruvate kinase M1/2)

GO term: NAD+-protein mono-ADP-ribosyltransferase activity
Catalysis of the reaction: amino acyl-[protein] + NAD+ = H+ + (ADP-D-ribosyl)-amino acyl-[protein] + nicotinamide.
Identifier: GO:1990404
Synonyms: protein ADP-ribosylase activity; protein mono-ADP-ribosyltransferase activity
Parent terms: is a pentosyltransferase activity; is a catalytic activity, acting on a protein
Child terms with annotated genes: NAD+-protein-arginine ADP-ribosyltransferase activity (4); NAD+-protein-C-terminal glycine ADP-ribosyltransferase activity (1); NAD+-protein-cysteine ADP-ribosyltransferase activity (5); NAD+-protein-lysine ADP-ribosyltransferase activity (2); NAD+-protein-serine ADP-ribosyltransferase activity (2); NAD+-protein-aspartate ADP-ribosyltransferase activity (12); NAD+-protein-glutamate ADP-ribosyltransferase activity (10); NAD+-protein-tyrosine ADP-ribosyltransferase activity (1); NAD+-protein-histidine ADP-ribosyltransferase activity (1)
